Organism: Homo sapiens
Source: miEAA, NPInter precursor

microRNAs (4):
- hsa-mir-320a
- hsa-mir-26a-1
- hsa-mir-6838
- hsa-mir-99a

microRNA set: ATP1A1
